# ganglioside galactosyltransferase activity

Organism: Rattus norvegicus
Source: Gene Ontology annotations
Aspect: molecular function
Evidence codes: EXP inferred from experiment; IEA electronic annotation; ISO sequence orthology

Catalysis of the reaction: UDP-galactose + N-acetyl-D-galactosaminyl-(N-acetylneuraminyl)-D-galactosyl-1,4-beta-D-glucosyl-N-acylsphingosine = UDP + D-galactosyl-1,3-beta-N-acetyl-D-galactosaminyl-(N-acetylneuraminyl)-D-galactosyl-D-glucosyl-N-acylsphingosine.

Genes annotated directly (1):
- B3galt4 (Beta-1,3-galactosyltransferase 4): enables, EXP PMID:9312075; IEA; ISO

Identifier: GO:0047915
Parent terms: is a UDP-galactosyltransferase activity
